# Abnormal Temporal Bone Squamous Part Morphology MP:0004423

Organism: Mus musculus
Source: Enrichr library MGI Mammalian Phenotype Level 4 2024
Set type: genes associated with a phenotype
Resource: http://www.informatics.jax.org/

Genes (10):
Bmper Dlx5 Dlx6 Ece1 Ednra Foxi3 Gas1 Hoxa2 Rara Rspo2
